RBM27
Homo sapiens, miEAA, NPInter mature

microRNAs (79):
hsa-miR-103a-2-5p, hsa-miR-1224-3p, hsa-miR-1226-3p, hsa-miR-1248, hsa-miR-127-3p, hsa-miR-1279, hsa-miR-129-2-3p, hsa-miR-134-5p, hsa-miR-137-3p, hsa-miR-138-2-3p, hsa-miR-142-3p, hsa-miR-149-3p, hsa-miR-151a-3p, hsa-miR-15b-5p, hsa-miR-16-2-3p, hsa-miR-186-3p, hsa-miR-195-3p, hsa-miR-200b-3p, hsa-miR-200c-3p, hsa-miR-2054, hsa-miR-2116-3p, hsa-miR-22-3p, hsa-miR-24-2-5p, hsa-miR-25-3p, hsa-miR-26b-3p,
hsa-miR-29b-1-5p, hsa-miR-3118, hsa-miR-3148, hsa-miR-3161, hsa-miR-3163, hsa-miR-32-3p, hsa-miR-320a-3p, hsa-miR-320b, hsa-miR-320c, hsa-miR-320d, hsa-miR-320e, hsa-miR-338-3p, hsa-miR-363-3p, hsa-miR-367-3p, hsa-miR-369-3p, hsa-miR-380-3p, hsa-miR-382-3p, hsa-miR-4268, hsa-miR-4282, hsa-miR-4284, hsa-miR-429, hsa-miR-4299, hsa-miR-452-3p, hsa-miR-491-3p, hsa-miR-499a-3p,
hsa-miR-500a-3p, hsa-miR-505-3p, hsa-miR-508-3p, hsa-miR-513a-3p, hsa-miR-548a-5p, hsa-miR-548b-3p, hsa-miR-548c-3p, hsa-miR-548d-3p, hsa-miR-548h-5p, hsa-miR-548i, hsa-miR-548j-5p, hsa-miR-548w, hsa-miR-559, hsa-miR-577, hsa-miR-581, hsa-miR-583, hsa-miR-587, hsa-miR-590-3p, hsa-miR-617, hsa-miR-629-3p, hsa-miR-653-5p, hsa-miR-655-3p, hsa-miR-7-1-3p, hsa-miR-7-2-3p, hsa-miR-764,
hsa-miR-892a, hsa-miR-9-3p, hsa-miR-92a-1-5p, hsa-miR-92b-3p
